# Cell adhesion molecules

Organism: Gallus gallus
Source: miEAA, KEGG mature

microRNAs (1):
- gga-miR-124a-3p
